# cellular response to cadmium ion

Organism: Drosophila melanogaster
Source: Gene Ontology annotations
Aspect: biological process
Evidence codes: IDA direct assay; IEA electronic annotation; IMP mutant phenotype

Any process that results in a change in state or activity of a cell (in terms of movement, secretion, enzyme production, gene expression, etc.) as a result of a cadmium (Cd) ion stimulus.

Genes annotated directly (6):
- rl (rolled): involved in, IDA PMID:16451733
- p38a (p38a MAP kinase): involved in, IDA PMID:16451733; IEA
- bsk (basket): involved in, IDA PMID:16451733
- Mekk1 (Mekk1): involved in, IMP PMID:16451733
- p38b (p38b MAP kinase): involved in, IDA PMID:16451733; IEA
- hep (hemipterous): involved in, IMP PMID:16451733

Further genes annotated to more specific terms (1):
Hmt-1

Identifier: GO:0071276
Synonyms: cellular response to cadmium
Parent terms: is a response to cadmium ion; is a cellular response to metal ion
Child terms with annotated genes: cellular detoxification of cadmium ion (1)
